Organism: Homo sapiens
Source: Enrichr library Virus-Host PPI P-HIPSTer 2020
Set type: human proteins that interact, or are predicted to interact, with a virus or viral protein
Resource: http://phipster.org/

Genes (42):
AHCY, ANTXRL, ARHGEF11, ARHGEF4, ARRB2, ATM, B2M, BAG3, CD8A, DAAM1, DIAPH1, EGFR, ENAH, EP300, ESPN, ESR1, EVL, EZR, FASLG, FMNL1, FN1, GRB2, HSPA5, ITGA4, LILRB1,
LILRB2, MEX3C, PDE4D, PFAS, PSMD1, R3HDM1, SRC, SRPK2, STAT1, STAT3, TP53, TRIB3, TRIM28, TRIM66, VARS1, WASF1, YLPM1

Gene list: Ectromelia virus ERPV RNA polymerase 30 subunit
